Organism: Homo sapiens
Source: Probes & Drugs

Targets (4):
- PDE4C (phosphodiesterase 4C): biochemical pActivity 8.52
- PDE4A (phosphodiesterase 4A): biochemical pActivity 8.52
- PDE4B (phosphodiesterase 4B): biochemical pActivity 8.52
- PDE4D (phosphodiesterase 4D): biochemical pActivity 8.52

Compound: ELBIMILAST
